neuromuscular junction development
Danio rerio, Gene Ontology annotations

A process that is carried out at the cellular level which results in the assembly, arrangement of constituent parts, or disassembly of a neuromuscular junction.

Identifier: GO:0007528
Synonyms: neuromuscular junction organization
Parent terms: is a synapse organization
Child terms with annotated genes: establishment of synaptic specificity at neuromuscular junction (3); synaptic assembly at neuromuscular junction (4); neuromuscular junction development, skeletal muscle fiber (2)
Aspect: biological process
Evidence codes: IBA biological aspect of ancestor; IEA electronic annotation; IGI genetic interaction; IMP mutant phenotype; ISS sequence or structural similarity

Genes annotated directly (14):
- slc25a1b (slc25a1 solute carrier family 25 member 1b): involved in, IGI with ZFIN:ZDB-MRPHLNO-201221-1, ZFIN:ZDB-MRPHLNO-201221-2 PMID:26870663; IEA
- ache (acetylcholinesterase (Yt blood group)): acts upstream of or within, IMP PMID:11753420
- mtm1 (myotubularin 1): acts upstream of or within, IMP PMID:21440438
- als2a (alsin Rho guanine nucleotide exchange factor ALS2 a): acts upstream of or within, ISS
- zc4h2 (zinc finger, C4H2 domain containing): involved in, IMP PMID:23623388
- si:dkey-178e17.1 (si:dkey-178e17.1): involved in, IEA
- borcs8 (BLOC-1 related complex subunit 8): acts upstream of or within, IMP PMID:38128568
- smn1 (survival of motor neuron 1, telomeric): acts upstream of or within, IMP PMID:19592581; IGI with RefSeq:NP_005023.2, ZFIN:ZDB-GENO-120424-6 PMID:22496553; IGI with ZFIN:ZDB-GENO-120424-15 PMID:22496553; IMP PMID:22496553
- trip4 (thyroid hormone receptor interactor 4): acts upstream of or within, IMP PMID:26924529
- tardbpa (TAR DNA binding protein a): acts upstream of or within, IGI with ZFIN:ZDB-GENO-190618-7 PMID:30461368
- dok7b (docking protein 7b): acts upstream of or within, IMP PMID:20147321 | involved in, IBA
- slc25a1a (solute carrier family 25 member 1a): involved in, IGI with ZFIN:ZDB-MRPHLNO-201221-1, ZFIN:ZDB-MRPHLNO-201221-2 PMID:26870663; IMP PMID:26870663; IEA
- gfpt1 (glutamine--fructose-6-phosphate transaminase 1): acts upstream of or within, IMP PMID:21310273
- mfn2 (mitofusin 2): acts upstream of or within, IMP PMID:20951042

Genes annotated directly: involved in, IBA (5):
- pdzrn3a (PDZ domain containing RING finger 3a)
- pdzrn3b (PDZ domain containing RING finger 3b)
- ppfibp1a (PPFIA binding protein 1a)
- ppfibp1b (PPFIA binding protein 1b)
- ppfibp2b (PPFIA binding protein 2b)

Further genes annotated to more specific terms (8):
efhc2 gars1 gphna gphnb inpp5ka lrp4 myo9ab vwa1
